spindle microtubule
Arabidopsis thaliana, Gene Ontology annotations

Any microtubule that is part of a mitotic or meiotic spindle; anchored at one spindle pole.

Identifier: GO:0005876
Parent terms: is a microtubule; part of spindle
Child terms with annotated genes: astral microtubule (1); kinetochore microtubule (8); mitotic spindle microtubule (2)
Aspect: cellular component
Evidence codes: IBA biological aspect of ancestor; IDA direct assay; IEA electronic annotation

Genes annotated directly (13):
- AT2G24970 (spindle/kinetochore-associated protein): is active in, IBA | located in, IEA
- AT2G43990 (GPI-anchored adhesin-like protein): located in, IDA PMID:36423220
- ATK5 (kinesin 5): located in, IDA PMID:15659646
- AUG4 (HAUS augmin-like complex subunit): located in, IDA PMID:22505726
- AUG5 (HAUS augmin-like complex subunit): is active in, IBA | located in, IDA PMID:22505726; IEA
- AUG7 (nuclear matrix protein): located in, IDA PMID:22505726
- BUB3.1 (Transducin/WD40 repeat-like superfamily protein): located in, IDA PMID:19710914
- BUBR1 (BUB1-related (BUB1: budding uninhibited by benzymidazol 1)): located in, IDA PMID:19710914
- CLASP (CLIP-associated protein): located in, IDA PMID:17873093
- EB1a (microtubule end binding protein EB1A): located in, IDA PMID:18281505
- IQD5 (IQ-domain 5): is active in, IBA | located in, IDA PMID:29976837
- MAD2 (DNA-binding HORMA family protein): located in, IDA PMID:19710914
- SPR1 (spiral1): located in, IDA PMID:15155883

Genes annotated directly: is active in, IBA (8):
AT2G28620, AT2G36200, AT2G37420, AT3G45850, AT3G60660, AUR1, AUR2, AUR3

Further genes annotated to more specific terms (8):
- AUG6 (HAUS augmin-like complex subunit)
- AUG2 (HAUS augmin-like complex subunit)
- AT1G18550 (ATP binding microtubule motor family protein)
- ATZW10 (centromere/kinetochore protein, putative (ZW10))
- GIP1
- NEDD1 (Transducin/WD40 repeat-like superfamily protein)
- MAP65-4 (microtubule-associated protein 65-4)
- AT1G61000 (kinetochore protein)
